# PLC/PRF/5

Organism: Homo sapiens
Source: Harmonizome dataset Klijn et al., Nat. Biotechnol., 2015 Cell Line Gene CNV Profiles
Set type: cell line
Association: gene-cell line associations by copy number variation of gene across cell lines
Measurement: copy number variation by microarray

Human malignant liver hepatoma cell line; established from a 24-years-old human male. The line was originally contaminated with mycoplasma, and was cured by treatment with BM-cycline. The cells secrete HBsAg. (BRENDA Tissue and Enzyme Source Ontology, BTO_0003492)

High copy number (535):
SUGP1, BORCS8-MEF2B, NCAN, RFXANK, BORCS8, TM6SF2, NR2C2AP, MAU2, HAPLN4, MEF2B, C17orf78, TMEM161A, DDX52, TADA2A, SYNRG, DUSP14, HNF1B, ZNF681, SLC25A42, ACACA, ARMC6, ZNF675, RPSA2, LOC100133862, ZNF729,
LOC374890, ZNF98, GOLGA2P9, ZNF99, ZNF492, SPACA3, ZNF257, ZNF676, LINC01233, GOLGA2P11, ALDH1A1, CYP24A1, ZNF208, ZNF43, ANXA1, TMC1, USP3, LOC641367, ZNF100, SLC4A7, UBE2E2, LOC400682, THRB-AS1, UBE2E2-DT, MIR4792,
TBC1D5, NEK10, EOMES, LINC00691, RPL15, NKIRAS1, NR1D2, THRB, UBP1, FBXL2, UBE2E1, GADL1, STT3B, RAD18, OSBPL10, OSBPL10-AS1, CLASP2, TGFBR2, SUSD5, PDCD6IP, CRTAP, CHEK2P2, GPD1L, ZNF860, CMTM8,
TMPPE, GLB1, ZNF429, SRGAP3, DEFB131A, FGF12, CMTM7, IGHV1OR15-9, ASIC2, CLDN11, SUGP2, EGOT, LINC00607, GOLGA6L6, HERC2P3, GOLGA8CP, MIR5701-1, MIR5701-2, MIR3118-4, NBEAP1, POTEB2, LINC01193, MIR563, FNDC3B, SEC62,
LOC100128164, BHLHE40-AS1, OXNAD1, RFTN1, SAMD7, BHLHE40, SLC7A14, LMCD1, NIF3L1, GPR160, PPIL3, LOC646214, CXADRP2, MIR4790, MGC2889, PLAAT1, DPH3, EDEM1, SKIL, LMCD1-AS1, LINC00312, SLC22A2, CLK1, SDIM1, RNU6-31P,
BZW1, ARL8B, SSUH2, PRKCI, LINC00602, DAZL, HOMER3, GALNT15, LINC00473, DDX49, FOXD4L3, ZNG1C, NF1P2, PLD1, RPL22L1, PHC3, IGFBPL1, TMEM212, LINC00308, CCDC50, UPF1, OXTR, EIF5A2, CAV3, MIR4756,
NLE1, ALDH1B1, COMP, AOX2P, UNC45B, GDF1, CERS1, LOC727924, LINC00664, COPE, LOC100507140, REREP3, ZNF493, ANGPTL4, ZNF738, OR4N3P, PYDC2, UTS2B, OR4M2, OR4N4, FAM220BP, LINC00317, MIR1268A, FAM95C, PGM5-AS1,
ANKRD18A, FAM201A, LOC100130458, ZNF708, LOC642131, AA06, FNDC8, FBXO10, SLC35G3, POLR1E, TOMM5, TNIK, PAX5, SLFN5, ZBTB5, GRHPR, DNAJC28, IFNGR2, MIR4476, AGPS, TMEM50B, IFT70B, HNRNPA3, MIR4444-1, IFNAR1,
CHRNB4, FAM110C, MGC15885, CHRNA3, SLFN13, SLFN12, NFE2L2, MIR4540, MIR3128, LOC646938, CCL14, CCL15-CCL14, LOC100130691, ANKDD1A, CCL16, ADAMTS7, CCL23, CCL15, MIR4459, SLFN12L, TLN2, MINAR1, PGBDF, GART, PLEKHO2,
PML, CHRNA5, CTSH, PSMA4, HYKK, LOC283731, LOC732265, GOLGA6A, SLFN11, GAS2L2, RBPMS2, RASL10B, MIR581, IL10RB-DT, IFNAR2, PIF1, AP2B1, MIR1272, SLFN14, SNORD7, PEX12, MIR4475, ZNF609, VPS13C, MMP28,
TAF15, IL16, STARD5, STOML1, IL10RB, GHSR, IREB2, OSTN, MELK, C2CD4A, TNFSF10, RND1, TMC3, SPG21, SPMIP11, KBTBD13, CXADR, CACNB3, MIR4701, ADCY6, DDX23, LOC100506125, UBAP1L, KMT2D, RHEBL1,
LMBR1L, HEATR9, CCL5, DHH, MORF4L1, SNX18, MTFMT, WNT1, DDN, PDCD7, CLPX, PIGO, ARF3, WNT10B, FKBP11, DRC2, RASL12, SLC51B, STOML2, FANCG, TRIP4, LYZL6, RDM1, VCP, LOXL1,
PCLAF, PRKAG1, RAB11A, MESD, MIR190A, BTG3, LOXL1-AS1, RNU6-19P, HACD3, INTS14, TBC1D21, CA12, SLC24A1, DPP8, LOC729911, PRMT2, NTRK3-AS1, LOC100506530, FLJ43763, TLE3, ATOSB, RASGRF1, FRMPD1, CILP, MIR184,
CEMIP, LINGO1, RPS27L, LACTB, MIR4514, TLNRD1, TM6SF1, RAB8B, CSNK1G1, MIR629, HSPB3, SPATA31G1, APH1B, LOC100128979, SMAD3, KANSL2, SNORA2A, MIR1291, SNORA2C, CCNT1, SNORA2B, PARP16, TPM1, ANKRD28, HDGFL3,
S100B, RNU5A-1, RNU5B-1, BNC1, ARNT2, SPATA31F2P, CRTC1, CCIN, HOMER2, LOC253044, CRABP1, DENND4A, ZNF641, H1-7, CIAO2A, ANKRD34C, IQCH, TMED3, IGDCC3, MIR4511, PHF24, DNAJB5, WHAMM, LOC283693, LALBA,
FEM1B, LOC338963, ARIH1, SNHG21, FSD2, SCARNA15, GNE, MIR549A, AP3B2, CFAP161, ADAMTS9-AS2, GLIPR2, C2CD4B, IMP3, MRPL46, MRPS11, LYLDT1, CLTA, RGP1, MSMP, SNX1, OR8S1, LOC283692, C15orf40, RAMAC,
UBE2Q2, MIR4515, BTBD1, BBS4, CPEB1, PPIB, LINC00593, ANP32D, RNF38, ADPGK, LOC100505923, AAGAB, ADPGK-AS1, MEX3B, BCL2A1, IQCH-AS1, SNX33, SPAG8, HINT2, NPR2, AGBL1, SNX22, FAM221B, DET1, GBA2,
MIR4311, ST20-AS1, CREB3, TLN1, CLN6, USP25, ZFAND6, LINC01549, HEXA-AS1, NTRK3, FBXO22, FBXO22-AS1, HIGD2B, GOLGA6B, LOC646670, MIR630, TMEM8B, LINC01600, GOLGA6L9, GOLGA6L4, LOC727751, GOLGA6L10, RPS17, GOLGA2P10, UBE2Q2P2, TPM2,
IGDCC4, CALML4, LOC100130579, MTHFS, RECK, ST20-MTHFS, ST20, UNC13B, ITGA11, RUSC2, C15orf61, SHB, NRG4, TESK1, MIR4667, CD72, CIMIP2B, HEXA, PARP6, FAH, DAPK2, OR13J1, ATP8B5P, AGBL1-AS1, ADAMTS7P1,
RCN2, TMEM266, HDAC7, PIAS1, ISG20, MIR1179, MIR3529, MIR7-2, EFL1, ADAMTSL3, CSPG4, TMEM202, CIMAP1C, DNM1P35, SLC48A1, CA9, SMAD6, GRAMD2A, PKM, RAPGEF3, ARHGEF39, CCDC107, SIT1, RMRP, SAXO2,
ABHD17C, SERPINA12, LINC00927, LINC00052, AEN, KLHL25, MAP2K5, MIR4313, SH3GL3, ENDOU, HLA-B, OR2S2, SKOR1, RCCD1, SCAPER, COL2A1, SERPINA9, PRC1-AS1, PRC1, MIR1276, CELF6, UNC45A, RNU6-1, LOC441728, SPAAR,
HRCT1, ETFA, ISL2, TYRO3P, MIR3713, ARID2, LINC00938, POLG, PLEKHA8P1

Low copy number (1020):
ZNF732, ZNF718, ZNF876P, LOC100505664, FRG1, LINC00445, CLDN24, DCLK1, ALG5, SOHLH2, CCDC169-SOHLH2, LINC00457, HELT, CCDC169, SMAD9, SPART, RNU6-71P, SPART-AS1, CCNA1, SERTM1, RFXAP, ENPP6, EXOSC8, ACSL1, RNU6-68P,
RUBCNL, LCP1, HTR2A, LINC00563, SLED1, LRCH1, MIR3945, LOC731424, SUCLA2, MED4-AS1, MED4, NUDT15, ITM2B, DCTD, LOC391722, LOC728175, ESD, CDKN2AIP, LOC389247, ING2, CIBAR1P2, WWC2-AS2, CLDN22, WWC2, CENPU,
LINC01093, MIR4455, MIR3177, PDLIM3, STOX2, LOC100505609, PEX5L-AS2, MFN1, ZNF639, PEX5L, IFT140, GNB4, MRPL47, NDUFB5, ACTL6A, KCNMB3, FXR1, SNX25, CFAP97, LRP2BP, SLC25A4, SORBS2, PRIMPOL, CASP3, RWDD4,
DNAJC19, CCDC110, KRTAP9-8, NBEA, IRF2, TTC14, TENM3, CFAP96, UFSP2, ANKRD37, RB1-DT, TRAPPC11, TMEM204, MAB21L1, KRTAP9-3, CCDC39, KRTAP9-2, GP5, ATP13A3-DT, LOC100507033, PIK3CA, MECOM, MAPK8IP3, FAT1, PTX4,
TELO2, CLCN7, PDCD10, SERPINI1, WDR49, GOLIM4, ZBBX, LRRC77P, UNKL, UQCC4, CCDC154, SERPINI2, F11, TLR3, F11-AS1, MTNR1A, FAM149A, CYP4V2, LOC100506272, KLKB1, LOC339975, FLJ38576, EGFEM1P, LRRC15, LOC100507661,
MIR551B, SUPT20H, LOC100505920, USP13, HSP90AA4P, ZFP42, TRIML2, TRIML1, LINC01060, MAP7D3, LOC284344, LINC01160, ATP13A3, TMEM44, MGC45800, MIR1305, CPN2, TMEM44-AS1, LINC00887, STH, LOC100508227, LOC100507391, FAM43A, MAPT, LSG1,
RAP1A, LOC647323, DPPA2P3, HES1, DGKG, HLA-DRB5, BCL6, LOC100505902, RAB11FIP3, HLA-DRB6, MISP, LOC100131635, CAPN15, MIR3176, FAM157A, RTP2, RTP1, DECR2, MASP1, NME4, CPB2, MIR5587, LINC00235, KIF18B, MAPT-AS1,
SPPL2C, ETV5, LINC01014, MAPT-IT1, RTP4, HRG, FETUB, DNAJB11, AHSG, LOC253573, KCNMB2, RPL19, CACNB1, TBCCD1, CRYGS, MLEC, SST, GFAP, DNAAF19, UNC119B, ZMAT3, GUSBP10, CABP1, ST6GAL1, ARL5C,
SNORA81, SNORA4, RFC4, SNORA63, MIR1248, EIF4A2, SNORD2, MIR93, MIR106B, MCM7, MIR25, TAF6, AP4M1, LINC00578, CNPY4, MIR4700, RPL39L, EFTUD2, HIGD1B, PPP1R1B, STAC2, COPS6, DEFB132, NMRAL2P, PGAP3,
LINC00290, KNG1, TCAP, PNMT, STARD3, ERBB2, MIR3147, ADIPOQ-AS1, ADIPOQ, LRBA, TRA2B, ARPC1B, DEFB129, DEFB128, ZNF716, NEUROD2, MYH16, DEFB126, DEFB127, DEFB125, PLXDC1, GPC2, GAL3ST4, MIR4658, TRAPPC14,
KPNA7, ARPC1A, ACADS, MIR4283-2, LOC402269, STAG3, MIR4283-1, CPB2-AS1, MBLAC1, LOC100505782, KRT37, CASTOR3P, PMS2P1, SPDYE3, PVRIG, LAMTOR4, KRT31, TPT1-AS1, KRT38, LOC100289098, ZNF479, FAM124A, KANSL1, DGAT2L7P, OR2T10,
PLOD3, MIR4728, NAT16, MOGAT3, KCTD7, SRRM3, TECPR1, HSPB1, TPT1, TMEM225B, ZSCAN25, LOC493754, POM121, ZNF3, GTF2IRD2P1, LINC00174, STAG3L3, LOC100093631, TRIM74, NCF1B, NSUN5P2, CCT6A2P, SBDS, SNORA22, SLC25A15,
NSF, OR2T11, NSUN5, GAST, OCM2, SSC4D, G6PC1, TMEM120A, TRIM50, LOC100294341, FKBP6, POR, CCDC200, KRT34, LOC100653049, ZNF282, LRRC37A2, ARL17A, ZNHIT1, CLDN15, MDH2, LOC100131347, MIR28, SPDYE7P, LGALS9,
TYW1, FIS1, MLXIPL, TMEM130, LPP, INTS4P2, MIR5693, BRI3, KSR1, NSFP1, ARL17B, LRRC37A, ATG9B, HAP1, MIR3609, LOC441242, TRRAP, ABCF2, NRAD1, MIR621, TPST1, EIF1, YWHAG, MIEN1, LMTK2,
DKFZP434F142, TPTE2P5, FOXO1, CNP, MRPS31, SNORA31, SERPINE3, LOC644794, TMEM248, ACLY, STYXL1, JUP, FDPSP2, GTF2IRD1P1, KANSL1-AS1, CSNK1A1L, DTX2, ODAD4, CREM, ERV3-1, ZP3, RNU6-69P, SLC25A30, CCT6A3P, ADAM11,
MIR5006, MIR3611, RABGEF1, MIR4650-1, MGC72080, SBDSP1, OR7E37P, TBL1XR1, GTF2F2, COG3, TBL2, BCL7B, BAZ1B, FZD9, DNAJC7, ZSCAN21, ASL, VGF, CYP3A5, BHLHA15, MIR320D1, GJC1, GUSB, VKORC1L1, LHFPL6,
CRCP, PROSER1, NUFIP1, NHLRC3, FKBP10, NT5C3B, P3H4, LOC100294336, KLHL10, GPALPP1, KLHL11, TMEM106A, DBF4B, TYW1B, AZGP1P1, AZGP1, KRT33A, KRT33B, PMS2P4, PILRB, AUTS2, BAIAP2L1, STAG3L4, NPTX2, MIR5692A2,
MIR5692A1, MIR5692C2, STOML3, GALNT17, AP1S1, MIR4653, PILRA, GRB7, KCTD4, VWA8, LOC728743, ZKSCAN1, MIR4650-2, KCNH2, GJC3, DLX5, VWA8-AS1, SNORA14A, MIR4651, LOC641746, DLX6, DNAJC30, TRIM4, NOS3, C1QL1,
MYL10, TSC22D1-AS1, PCOLCE, PCOLCE-AS1, FBXO24, BUD23, ZNF107, LRCH4, MOSPD3, MEPCE, ZCWPW1, PPP1R35, ZNF212, EPSTI1, VPS37D, RNY4P8, DNAJC15, COL26A1, CDC6, SPPL3, RARA, ZNF117, CYP3A7-CYP3A51P, CYP3A7, DLX6-AS1,
SH2B2, MIR4285, MIR3914-1, MIR3914-2, SERPINE1, H2BP1, FCGR1BP, RUMY2, GJD3, TSC22D1, WBP4, ATP6V0E2, NYAP1, SPACDR, TSC22D4, LINC01007, AGFG2, SAP25, SUGT1P3, MIR3168, KBTBD7, EBPL, LOC100288268, KBTBD6, FZD1,
OR2AE1, EPHB4, INTS6-AS1, TRIP6, SLC12A9, INTS4P1, TMEM171, TMEM174, EPO, POP7, ZNF862, UFSP1, SRRT, ACHE, FREM2, RNU6-56P, GIGYF1, ZSWIM8-AS1, NDST2, ZSWIM8, MTRF1, ARL11, MIR5090, ALKBH4, ZAN,
SMURF1, NAA16, CALN1, LINC00547, CYP3A43, INTS6, ELF1, TRIM56, CUX1, CUL2, RB1, CYP3A4, FAM216B, SPDYE6, LOC100289561, LOC100630923, RNU6-57P, KCND3, LYRM9, ATP6V0E2-AS1, AKAP11, MIR671, SMARCD3, CHPF2, POSTN,
TFR2, ZNF273, COG6, ORAI2, GNB2, ZNF679, PRKRIP1, ACTL6B, LINC01005, IFT22, UPK3B, LINC00366, LOC441239, LINC00996, MIR4305, HLA-DRB3, HLA-DRB4, ENC1, ZNF727, ZNF680, GIMAP8, ZNF783, RHBDD2, YWHAEP1, ST13P4,
STX1A, RCBTB1, LOC155060, ZNF736, ZNF467, ZNF775, PMS2P3, POM121C, SPDYE5, KPNA3, CCDC122, LOC100507468, LOC100506585, IKZF3, LACC1, LOC100133091, TRPC4, LINC00689, IFI35, AARSD1, PTGES3L, RPL27, VAT1, RND2, ZNF735,
TMEM270, CLIP2, TRIM73, LOC541473, NSUN5P1, PMS2P2, STAG3L1, TNFAIP1, MIR548O, SAMD9, GATAD1, CLDN3, BICDL3P, ABHD11, NOS2, POMZP3, SAMD9L, HIP1, ERVW-1, GTF2IRD1, MIR4284, CASTOR2, GTF2IP1, NCF1C, GTF2IRD2B,
CLDN4, LOC643355, LASP1NB, FAM133B, FZD2, ASNS, PEX1, METTL27, CHCHD1, RFC2, UFM1, LAT2, MIR590, RUNDC1, PTPRN2, MGC16142, RBM48, HEPACAM2, CDK6, RCC1L, CDK14, MTERF1, RNU6-10P, WIPF2, EIF4H,
LIMK1, MAP1B, LOC100506557, CCDC43, DLEU2, ELN, DYNC1I1, AOC1, CTAGE10P, RHBDL3, BAGE, DLEU1, LRRC37A11P, VPS50, PHF11, SEM1, LINC00571, MIR4803, MIR5707, TMEM176A, TMEM176B, VIPR2, TBC1D3P5, MIR595, CARTPT,
HGF, GRM3, SPRYD7, CD36, ADORA3, MIR3613, LHFPL2, CAB39L, CDADC1, MEIOC, BET1, MLNR, SEMA3C, ZNF92, IFT20, SETDB2, COL1A2, PEG10, LOC100506136, ZNF138, SEPHS1P1, GNAI1, SLC25A13, ARHGEF28, MIR153-2,
ZC3H13, LOC389602, GNAT3, PON2, CCL24, CALCR, PON1, BAGE4, BAGE5, BAGE2, BAGE3, ELAPOR2, TMEM97, PDK4, TOP2A, TRIM13, ASB4, ZNF366, CLDN12, KCNRG, CYSLTR2, WDR77, TMEM243, MIR591, PMS2P5,
STAG3L2, TP53TG1, C1orf162, DMTF1, ACTR3B, TAC1, BRCA1, MIR15A, MIR16-1, PON3, SV2C, SSPOP, OLFML3, CROT, DPY19L2P4, RCBTB2, MIR489, MIR653, RASGRF2, RNY1, PDIA4, LOC100505951, LOC100505932, C20orf96, CACNA2D1,
STEAP1, ANKIB1, OVGP1, RNY3, CYP51A1-AS1, AKAP9, LRRD1, CCL26, MAGI2-AS3, FLJ46010, PPP1R9A, ATP5PB, MIR4652, ADAM22, SGCE, ZNF767P, BTF3, GTF2I, SRI, CYP51A1, GNG11, GNGT1, SDHAF3, TFPI2, CKMT2-AS1,
STEAP4, GTPBP10, CASD1, NBR1, ABCB4, SERINC5, ABCB1, CKMT2, STEAP2, FSTL5, FNDC3A, ZNF398, ZPBP2, KRTAP17-1, KRTAP16-1, NBR2, FOXD1, INKA2-AS1, INKA2, DDX20, SEMA3E, MIR1285-1, RNY4, LINC00462, PATJ,
KRIT1, STRIP1, PCLO, TEX47, ZNF746, PGBP, ZNF777, CHI3L2, ENOX1, GTF2IRD2, LOC440600, WDR86-AS1, CFAP69, PDAP1, ZNF804B, NCF1, WDR86, LOC285889, MAGI2, DPP6, THBS4, TAFA3, PPM1J, RHOC, CORO6,
ZCCHC3, TP53I13, ANKRD13B, GIT1, ABHD15, KRABD3, UTP15, MOV10, DTX2P1-UPK3BP1-PMS2P11, KRT12, KRT20, KRT10-AS1, KRT10, PMS2P9, LOC100505767, ANKRA2, CRYGN, CD180, CDK12, DBF4, MIR3907, DENND2D, ARSB, FBXO47, RUNDC3B,
SLC25A40, DYNC2I1, PDE8B, KRT28, MCCC2, FRG2, INSIG1, CCDC146, MNX1-AS1, GSAP, MNX1, DCLRE1B, AP4B1, RNF32-DT, LINC00671, LINC00972, DNAJB6, SEMA3D, RPL13AP17, MRPS27, ZCCHC9, POFUT4, MAP1LC3BP1, TMEM60, PHTF2,
FGL2, RSBN1L, SEMA3A, RBM33, PPY2P, HIPK1, KRT23, SHH, KRT39, NUB1, NOM1, ZNF425, ZNF786, ARHGEF34P, OR2A1, OR2A9P, C7orf33, OR2A7, ARHGEF5, OR2A20P, LPAR6, OR2A42, NOBOX, ACTR3C, NCAPG2,
KRT18P55, LOC100287294, SH3GL1P2, CLCC1, S100Z, TENT5C, F2RL1, PYY2, IQGAP2, ACOT12, MIR320B1, DGKH, MAGI2-AS2, MTX3, HTR5A, NGF, REPIN1, TBC1D29P, PAXIP1, ARHGEF35, WNT2B, LRRC37BP1, CMYA5, CTAGE4, MAST4,
ACER2, NUTF2P4, HTR5A-AS1, WSB1, CNPY1, CHRNA9, ATP6AP1L, KRT40, LINC00244, PTGFRN, LOC100506302, IGSF3, PTPN12, PTCD2, OTP, LOC100506458, APTR, LINC03122, ESYT2, PAXIP1-AS2, ZBED3, SNORA47, ATP1A1-AS1, CIMAP3, PAXIP1-DT,
ATP1A1, NRSN2-AS1, ZBED3-AS1, LRRC61, ZBED10P, UBE3C, SOX12, POLDIP2, F2RL2, RARRES2, FBXL20, RHEB, MIR4522, KRTAP2-1, KRTAP1-1, KRTAP3-2, KRTAP3-3, KRTAP3-1, GALNT11, KRTAP4-7, KRTAP1-3, KRTAP1-5, KRTAP4-8, LOC643441, KRTAP4-9,
DUX4L7, DUX4L6, DUX4L5, DUX4L4, DUX4L3, DUX4L2, DUX4L8, DUX4L1, BDNF, BDNF-AS, HAO2, CRHBP, LOC100128542, GCNT4, CUL1, CNTNAP2, GIMAP4, CHIA, F2R, BDP1, MED1, TPK1, PMCHL2, KRTAP9-4, KRTAP4-5,
KRTAP4-4, KRTAP4-6, KRTAP4-11, KRTAP4-12, KRTAP9-9, GIMAP6, BHMT2, GPATCH8, KRTAP2-2, MAB21L3, GUSBP9, GTF2H2, GTF2H2C_2, LOC647859, NAIP, KRTAP9-6, KRTAP9-7, GALNTL5, LOC100653061, LOC728093
